Organism: Homo sapiens
Source: CellMarker 2.0
Tissue: Pancreas
Condition: Pancreatic Cancer

Marker genes (7):
- MYL9 (myosin light chain 9): review (PMID 33653818)
- TPM2 (tropomyosin 2): review (PMID 33653818)
- HOPX (HOP homeobox): review (PMID 33653818)
- POSTN (periostin): review (PMID 33653818)
- TPM1 (tropomyosin 1): review (PMID 33653818)
- MMP11 (matrix metallopeptidase 11): review (PMID 33653818)
- TAGLN (transgelin): review (PMID 33653818)

Cell type: Myofibroblastic cancer‐associated fibroblast (myCAF), Pancreas, Pancreatic Cancer
Papers: Refining the Molecular Framework for Pancreatic Cancer with Single-cell and Spatial Technologies. Clinical cancer research : an official journal of the American Association for 2021 (PMID 33653818)
